# C3H 10T1 2

Organism: Mus musculus
Source: Enrichr library Mouse Gene Atlas
Set type: genes expressed above or below average in a tissue or tissue sample
Resource: http://biogps.org/downloads/

Genes (155):
2310075M01Rik, 2610201A13Rik, 2900042E19Rik, 4933401D09Rik, 5033423K11Rik, 5330439B14Rik, 5730433K22Rik, 5830468K08Rik, 6030458C11Rik, 8430436N08Rik, A930004D18Rik, AA408456, AA517864, AA536887, Adamts5, Adamtsl3, Adgra2, AI594671, Akirin2, Alyref, Ap3s2, Atl3, BC022687, BC022960, BC026600,
BC037039, Bmp4, Calu, Cavin1, Cd248, Cdh18, Cdsn, Clec3b, Cnpy2, Col1a1, Colec10, Cramp1, Cspg4, Cstad, Ctdsp2, Cyb5r3, Cyp51, Dclk1, Ddr2, Disp1, Dtd2, E130014H10Rik, Ehbp1, Emc2, Ephb3,
Eya4, Fat4, Fbln5, Fbxl7, Fmr1, Fzd2, Fzd8, Gas1, Glce, Gli3, Glis1, Glt8d2, Gorab, Gpr39, Gulp1, H2bc18, Hccs, Hmgcs1, Hoxa2, Hoxa3, Hoxa7, Idua, Kdm7a, Kif7, Kitl,
Klf12, Krtap4-1, Lats2, Lgalsl2, Lin28b, Tbx1, LOC100503023, Loxl4, Lpar4, Manea, Marcks, Masp1, Mecom, Metap1d, Mmp16, Mmut, Mn1, Mpdz, Mpzl1, Mrps6, Mxd3, Naalad2, Nbdy, Ndufs8, Nfix,
Nid2, Nr2f1, Nr2f1os, Nsdhl, Nynrin, Omd, Or52n4, Osgin2, Osmr, Osr1, Paip1, Pcdhb15, Pcdhb16, Pdlim2, Pdxdc1, Per3, Ccn3, Ppp6r3, Prrx1, Ptger1, Ptn, Ptx3, Rarg, Rhobtb3, Rspo2,
Rtl3, Scara5, Setd5, Sgcd, Slc1a3, Slc29a1, Snai2, Sntb2, Sox9, Sptbn1, Stk3, Tcf7l1, Tcf7l2, Tmem17, Tnfrsf11b, Tox, Tprkb, Trim47, Tulp3, Unc5c, Utp14a, Vcan, Washc4, Wwp2, Xkr5,
Zbed3, Zcrb1, Zfp451, Zfp637, Zfp820
